King Denborough syndrome
Homo sapiens, Rat Genome Database disease ontology annotations

A myopathy that is characterized by distinctive facies, ptosis, downslanted palpebral fissures, widely spaced eyes, epicanthal folds, low-set ears, malar hypoplasia, micrognathia, high-arched palate, clinodactyly, single palmar crease, pectus excavatum, winging of the scapulae, lumbar lordosis, and mild thoracic scoliosis. Pathogenic variants in RYR1 have been found in some individuals with King-Denborough syndrome.

Identifier: DOID:0080990
Synonyms: Anesthetic-induced malignant hyperpyrexia in children; King syndrome
Parent terms: is a autosomal dominant disease; is a syndrome; is a myopathy; is a malignant hyperthermia
Evidence codes: IAGP association of genotype and phenotype

Genes annotated directly (2):
- LOC129391106: IAGP from ClinVar PMID:16940308
- RYR1 (ryanodine receptor 1): IAGP from ClinVar; IAGP from ClinVar PMID:10051009; IAGP from ClinVar PMID:10484775; 45 more | susceptibility, IAGP from OMIM
